poor metabolism of thiopurines 1
Mus musculus, Alliance of Genome Resources disease annotations

A poor metabolism of thiopurines that has material basis in homozygous or compound heterozygous mutation in the TPMT gene on chromosome 6p22.

Identifier: DOID:0061004
Synonyms: THPM1; TPMT-RELATED CONDITION
Parent terms: is a poor metabolism of thiopurines
Evidence codes: IEA electronic annotation

Associated genes (1):
- Tpmt (thiopurine methyltransferase): implicated via orthology, IEA based on TPMT (Hsa)
